COP9 signalosome
Danio rerio, Gene Ontology annotations

A protein complex that catalyzes the deneddylation of proteins, including the cullin component of SCF ubiquitin E3 ligase; deneddylation increases the activity of cullin family ubiquitin ligases. The signalosome is involved in many regulatory process, including some which control development, in many species; also regulates photomorphogenesis in plants; in many species its subunits are highly similar to those of the proteasome.

Identifier: GO:0008180
Synonyms: COP9 complex; CSN
Parent terms: is a nuclear protein-containing complex
Aspect: cellular component
Evidence codes: IBA biological aspect of ancestor; IEA electronic annotation; ISS sequence or structural similarity

Genes annotated directly (6):
- cops3 (COP9 signalosome subunit 3): part of, IBA; IEA
- cops6 (COP9 signalosome subunit 6): part of, IEA
- cops7a (COP9 constitutive photomorphogenic homolog subunit 7A): part of, IEA; IBA
- cops8 (COP9 signalosome subunit 8): part of, IEA; IBA
- cops9 (COP9 signalosome subunit 9): part of, ISS
- gps1 (G protein pathway suppressor 1): part of, IEA

Genes annotated directly: part of, IBA (5):
cops2 cops4 cops5 grapb sla1b
